Organism: Homo sapiens
Source: Human Phenotype Ontology gene annotations

Genes with this phenotype in their diseases (4):
- GMPPB (GDP-mannose pyrophosphorylase B): muscular dystrophy-dystroglycanopathy type B14 (OMIM:615351, 1/4)
- TTC7A (tetratricopeptide repeat domain 7A): gastrointestinal defects and immunodeficiency syndrome 1 (OMIM:243150, 1/1)
- MYH11 (myosin heavy chain 11): megacystis-microcolon-intestinal hypoperistalsis syndrome 2 (OMIM:619351, 1/1)
- PPP1R12A (protein phosphatase 1 regulatory subunit 12A): genitourinary and/or brain malformation syndrome (OMIM:618820, 1/12)

Further genes annotated to more specific terms (1):
- DIS3L2 (DIS3 like 3'-5' exoribonuclease 2)

Phenotype: Ileal atresia
An abnormal closure, or atresia of the tubular structure of the ileum.
Identifier: HP:0011102
Parent terms: is a Abnormal ileum morphology; is a Intestinal atresia
Child terms with annotated genes: Distal ileal atresia (1)
